Organism: Caenorhabditis elegans
Source: WormEnrichr library Coexpression Predicted GO Molecular Function 2018
Set type: genes predicted for the term from their co-expression with genes already linked to it

Genes (108):
- abt-6 (pseudo)
- acr-19 (AcetylCholine Receptor)
- ags-3 (Activator of G protein signaling;TPR_REGION domain-containing protein;Tetratricopeptide repeat protein 28)
- arrd-17 (Arrestin domain-containing protein 17)
- asp-19 (Peptidase A1 domain-containing protein)
- C17A2.3 (N-acetylgalactosaminide beta-1,3-galactosyltransferase)
- C55A1.1 (Seven TM Receptor)
- cal-4 (EF-hand domain-containing protein)
- capa-1 (LYMARV-amide)
- cha-1 (Choline O-acetyltransferase)
- cho-1 (High-affinity choline transporter 1)
- ckk-1 (Calcium/calmodulin-dependent protein kinase kinase)
- cmk-1 (Calcium/calmodulin-dependent protein kinase type 1)
- cpna-4 (Copine C-terminal domain-containing protein)
- daf-37 (G-protein coupled receptor daf-37)
- dop-1 (Dopamine receptor 1)
- dop-3 (Dopamine receptor 3)
- dop-5 (G-protein coupled receptors family 1 profile domain-containing protein)
- egl-47 (putative G-protein coupled receptor egl-47)
- exp-2 (BTB domain-containing protein)
- F10E7.9 (Amino acid permease/ SLC12A domain-containing protein)
- F20D6.9 (Histone H2A/H2B/H3 domain-containing protein)
- flp-9 (KPSFVRF-amide 2)
- gar-2 (G-protein coupled receptors family 1 profile domain-containing protein;Muscarinic acetylcholine receptor gar-2)
- glc-3 (Ig-like domain-containing protein)
- glct-5 (Galactosylgalactosylxylosylprotein 3-beta-glucuronosyltransferase)
- glr-5 (GLutamate Receptor family (AMPA))
- gpa-14 (Guanine nucleotide-binding protein alpha-14 subunit)
- gpa-5 (Guanine nucleotide-binding protein alpha-5 subunit)
- irk-1 (Inward rectifier potassium channel irk-1)
- kcnl-1 (Calmodulin-binding domain-containing protein)
- kcnl-2 (Calmodulin-binding domain-containing protein)
- kcnl-3 (Small conductance calcium-activated potassium channel-like protein 3)
- kcnl-4 (Calmodulin-binding domain-containing protein)
- kvs-1 (BTB domain-containing protein)
- kvs-2 (BTB domain-containing protein)
- lgc-38 (Gamma-aminobutyric acid receptor subunit beta)
- lgc-41 (Ligand-Gated ion Channel)
- lgc-46 (putative ligand-gated ion channel 46)
- lgc-57 (Glycine receptor subunit beta-type 4)
- lgc-58 (Ligand-Gated ion Channel)
- mec-17 (Alpha-tubulin N-acetyltransferase 1;N-acetyltransferase domain-containing protein)
- mec-2 (Band 7 domain-containing protein;Mechanosensory protein 2)
- mps-1 (MiRP K channel accessory Subunit)
- ncx-4 (Sodium/calcium exchanger membrane region domain-containing protein)
- nmr-1 (LITAF domain-containing protein)
- npr-1 (Neuropeptide receptor npr-1)
- npr-16 (G-protein coupled receptors family 1 profile domain-containing protein)
- npr-18 (Neuropeptide receptor 18)
- npr-27 (G-protein coupled receptors family 1 profile domain-containing protein)
- npr-3 (Neuropeptide receptor 3)
- pcdr-1 (Melatonin receptor pdcr-1)
- R09D1.13 (Protein kinase domain-containing protein)
- R10E8.5 (Seven TM Receptor)
- rab-37 (RAB family)
- rgs-2 (RGS domain-containing protein;Regulator of G-protein signaling rgs-2)
- seb-2
- seb-3 (G_PROTEIN_RECEP_F2_4 domain-containing protein)
- ser-2 (G-protein coupled receptors family 1 profile domain-containing protein;Tyramine receptor Ser-2)
- ser-7 (G-protein coupled receptors family 1 profile domain-containing protein)
- shw-1 (BTB domain-containing protein)
- snt-3 (C2 domain-containing protein)
- snt-4 (C2 domain-containing protein)
- sra-12 (Serpentine receptor class alpha-12)
- sra-2 (Serpentine receptor class alpha-2)
- sra-34 (Serpentine receptor class alpha-34)
- sra-7 (Serpentine receptor class alpha-7)
- sra-9 (Serpentine receptor class alpha-9)
- srbc-66 (Serpentine Receptor, class BC (Class B-like))
- sta-1 (Signal transducer and activator of transcription 1)
- str-101 (Serpentine receptor class r-10)
- str-102 (Serpentine receptor class r-10)
- str-103 (Serpentine receptor class r-10)
- str-106 (Serpentine receptor class r-10)
- str-135 (Serpentine receptor class r-10)
- str-136 (Serpentine receptor class r-10)
- str-149 (Serpentine receptor class r-10)
- str-150 (Serpentine receptor class r-10)
- str-156 (Serpentine receptor class r-10)
- str-164 (Serpentine receptor class r-10)
- str-178 (Serpentine receptor class r-10)
- str-181 (Serpentine receptor class r-10)
- str-199 (Serpentine receptor class r-10)
- str-217 (G-protein coupled receptor str-217)
- str-221 (Serpentine receptor class r-10)
- str-240 (Serpentine receptor class r-10)
- str-243 (Seven TM Receptor)
- str-244 (Seven TM Receptor)
- str-250 (Seven TM Receptor)
- str-256 (Serpentine receptor class r-10)
- str-260 (Serpentine receptor class r-10;Seven TM Receptor)
- str-82 (Seven TM Receptor)
- str-85 (Serpentine receptor class r-10)
- str-88 (Serpentine receptor class r-10)
- str-97 (Serpentine receptor class r-10)
- T10B5.4 (N-acetyltransferase domain-containing protein;aralkylamine N-acetyltransferase)
- tag-180 (VWFA domain-containing protein)
- trk-1 (Protein kinase domain-containing protein)
- twk-17 (Potassium channel domain-containing protein)
- twk-43 (Potassium channel domain-containing protein)
- twk-48 (Potassium channel domain-containing protein)
- twk-49 (Potassium channel domain-containing protein)
- tyra-2 (Tyramine receptor tyra-2)
- tyra-3 (G-protein coupled receptors family 1 profile domain-containing protein)
- ubc-21 (Ubiquitin-conjugating enzyme E2 21)
- unc-25 (Glutamate decarboxylase;Glutamate decarboxylase 1)
- unc-47 (Vesicular GABA transporter)
- ZK1053.7 (pseudo)

Gene set: G-protein coupled receptor activity (GO:0004930)
